# Elevated expression in classical monocyte (blood cell)

Organism: Homo sapiens
Source: Human Protein Atlas

Genes (375):
- KCTD15: (group enriched, 1.7 nTPM)
- IL27: (immune cell enhanced, 3.6 nTPM)
- ELANE: (group enriched, 4.0 nTPM)
- ARHGAP24: (group enriched, 16.0 nTPM)
- TMEM150B: (immune cell enhanced, 5.7 nTPM)
- SDSL (serine dehydratase like): (group enriched, 8.7 nTPM)
- DPYSL2: (group enriched, 65.8 nTPM)
- CCDC149: (immune cell enhanced, 1.5 nTPM)
- CSTA: (group enriched, 516.2 nTPM)
- BATF2: (group enriched, 2.1 nTPM)
- LRAT: (immune cell enhanced, 1.9 nTPM)
- CES1: (group enriched, 109.7 nTPM)
- S100A8: (group enriched, 26966.7 nTPM)
- LILRA6: (group enriched, 3.5 nTPM)
- IMPDH1: (group enriched, 89.2 nTPM)
- CEBPA: (group enriched, 7.1 nTPM)
- TNS3: (group enriched, 4.3 nTPM)
- DGKG: (group enriched, 2.1 nTPM)
- GAA: (group enriched, 66.6 nTPM)
- FCN1: (immune cell enhanced, 1694.0 nTPM)
- SIGLEC14: (group enriched, 57.8 nTPM)
- SLC43A3: (group enriched, 105.9 nTPM)
- NAIP: (immune cell enhanced, 8.3 nTPM)
- ANXA8L1: (immune cell enhanced, 1.2 nTPM)
- FCGR1A: (group enriched, 137.1 nTPM)
- AK4: (group enriched, 3.1 nTPM)
- ADAP2: (group enriched, 22.5 nTPM)
- BLVRB: (immune cell enhanced, 466.2 nTPM)
- VCAN: (group enriched, 240.0 nTPM)
- SLC24A4: (group enriched, 11.1 nTPM)
- GOLM1: (group enriched, 3.5 nTPM)
- S1PR3: (immune cell enriched, 7.0 nTPM)
- SMOX (spermine oxidase): (group enriched, 1.0 nTPM)
- MARCHF1: (group enriched, 41.8 nTPM)
- STX7: (group enriched, 51.6 nTPM)
- CTSB: (group enriched, 610.5 nTPM)
- HPSE: (immune cell enhanced, 27.2 nTPM)
- CD68: (immune cell enhanced, 3264.9 nTPM)
- LTBR: (group enriched, 71.4 nTPM)
- ALOX15B: (group enriched, 3.9 nTPM)
- RAB34: (group enriched, 51.1 nTPM)
- PSRC1: (immune cell enhanced, 12.1 nTPM)
- CD300E: (group enriched, 87.9 nTPM)
- CTSH: (group enriched, 209.6 nTPM)
- IL1RN: (group enriched, 69.8 nTPM)
- DMXL2: (group enriched, 2.8 nTPM)
- CYP27A1: (group enriched, 151.6 nTPM)
- LRRC25: (group enriched, 320.9 nTPM)
- GPR141: (group enriched, 11.1 nTPM)
- GAS7: (immune cell enhanced, 26.3 nTPM)
- TSPAN4: (group enriched, 146.7 nTPM)
- AMPD2: (group enriched, 19.4 nTPM)
- MCTP1: (group enriched, 28.7 nTPM)
- BST1: (immune cell enhanced, 258.3 nTPM)
- SPARC: (group enriched, 8.7 nTPM)
- UBE2E2: (group enriched, 41.8 nTPM)
- FGD2 (FYVE, RhoGEF and PH domain containing 2): (group enriched, 22.7 nTPM)
- PLB1: (group enriched, 3.0 nTPM)
- NUP214: (group enriched, 419.3 nTPM)
- WLS: (group enriched, 22.1 nTPM)
- CDC42EP1: (group enriched, 7.3 nTPM)
- NPEPL1: (group enriched, 18.5 nTPM)
- RHOQ: (group enriched, 2.5 nTPM)
- LRP1: (group enriched, 4.3 nTPM)
- RXFP2: (immune cell enriched, 1.7 nTPM)
- CLEC4E: (group enriched, 129.3 nTPM)
- NHERF2: (group enriched, 2.2 nTPM)
- FRMD3: (group enriched, 2.0 nTPM)
- MPZL2: (group enriched, 11.7 nTPM)
- CYBRD1: (group enriched, 17.4 nTPM)
- MCEMP1: (group enriched, 124.0 nTPM)
- NPLOC4: (immune cell enhanced, 20.0 nTPM)
- LIPA: (group enriched, 167.7 nTPM)
- MYO7A: (immune cell enhanced, 2.6 nTPM)
- SNX21: (group enriched, 1.6 nTPM)
- ACRBP: (group enriched, 12.5 nTPM)
- CALCRL: (group enriched, 2.6 nTPM)
- KMO: (group enriched, 11.1 nTPM)
- PLBD1: (group enriched, 663.4 nTPM)
- SAT1: (group enriched, 654.2 nTPM)
- ROGDI: (group enriched, 74.8 nTPM)
- SHTN1: (group enriched, 19.8 nTPM)
- MFSD2A: (group enriched, 13.2 nTPM)
- VNN1: (immune cell enhanced, 13.7 nTPM)
- TCN2: (group enriched, 43.3 nTPM)
- CYP2S1 (cytochrome P450 family 2 subfamily S member 1): (group enriched, 24.8 nTPM)
- SLC6A12 (solute carrier family 6 member 12): (group enriched, 4.9 nTPM)
- CLEC4G: (immune cell enhanced, 18.8 nTPM)
- SNX27: (group enriched, 35.8 nTPM)
- FCAR: (group enriched, 1.3 nTPM)
- HCK: (group enriched, 574.4 nTPM)
- CPM: (group enriched, 21.1 nTPM)
- ASGR2: (group enriched, 110.6 nTPM)
- LACC1: (group enriched, 3.0 nTPM)
- ADAM15: (group enriched, 39.1 nTPM)
- STX11: (group enriched, 161.7 nTPM)
- NIBAN2: (immune cell enhanced, 1.1 nTPM)
- SIRPB2: (group enriched, 51.1 nTPM)
- CD1D: (group enriched, 139.1 nTPM)
- PGA4: (group enriched, 9.9 nTPM)
- KCTD12: (immune cell enhanced, 3.9 nTPM)
- NLN (neurolysin): (group enriched, 2.6 nTPM)
- SEMA4A: (group enriched, 124.0 nTPM)
- GASK1B: (group enriched, 50.8 nTPM)
- ENSG00000269711: (immune cell enhanced, 192.8 nTPM)
- SLC1A3: (group enriched, 1.5 nTPM)
- C19orf38: (group enriched, 282.7 nTPM)
- CPVL: (immune cell enhanced, 1139.6 nTPM)
- CYBB: (immune cell enhanced, 318.5 nTPM)
- RFPL4AL1: (immune cell enhanced, 1.9 nTPM)
- JPH4: (group enriched, 2.7 nTPM)
- S100A9 (S100 calcium binding protein A9): (group enriched, 24645.2 nTPM)
- S100Z: (group enriched, 35.1 nTPM)
- LGALS2: (group enriched, 1470.6 nTPM)
- SLC15A3: (group enriched, 9.0 nTPM)
- BRCA1: (group enriched, 14.6 nTPM)
- CDHR4: (immune cell enhanced, 2.0 nTPM)
- HNMT: (group enriched, 111.1 nTPM)
- STEAP3: (group enriched, 2.4 nTPM)
- SULT1A1: (group enriched, 245.3 nTPM)
- ADAM9 (ADAM metallopeptidase domain 9): (immune cell enhanced, 4.0 nTPM)
- RIN3: (group enriched, 43.5 nTPM)
- AP1S2: (group enriched, 326.1 nTPM)
- TKT: (group enriched, 447.4 nTPM)
- PTGIR (prostaglandin I2 receptor): (group enriched, 28.3 nTPM)
- NDST1: (group enriched, 5.5 nTPM)
- LGALS3: (group enriched, 652.7 nTPM)
- RETN: (group enriched, 171.1 nTPM)
- GPR84: (group enriched, 9.9 nTPM)
- SASH1: (group enriched, 1.1 nTPM)
- PLXDC2: (group enriched, 57.6 nTPM)
- KIAA0930: (group enriched, 11.0 nTPM)
- PGA5: (group enriched, 1.8 nTPM)
- TMEM176B: (immune cell enhanced, 866.3 nTPM)
- ARPIN: (group enriched, 5.3 nTPM)
- CIMAP1B: (group enriched, 93.9 nTPM)
- HLA-DPA1: (group enriched, 473.9 nTPM)
- TLR8: (group enriched, 16.7 nTPM)
- SULT1A2: (group enriched, 11.2 nTPM)
- SLC46A2: (immune cell enhanced, 24.7 nTPM)
- CALML4: (group enriched, 30.8 nTPM)
- SIGLEC9: (group enriched, 199.2 nTPM)
- SLC16A5 (solute carrier family 16 member 5): (group enriched, 13.2 nTPM)
- CDKN2B: (group enriched, 3.3 nTPM)
- AIF1: (group enriched, 3836.5 nTPM)
- CLEC11A: (immune cell enhanced, 24.1 nTPM)
- SCARB2: (group enriched, 14.1 nTPM)
- EPHX1: (immune cell enhanced, 2.6 nTPM)
- ZNF385A: (group enriched, 29.3 nTPM)
- RFPL4A: (immune cell enhanced, 10.4 nTPM)
- ANG: (immune cell enhanced, 24.6 nTPM)
- RPH3A: (group enriched, 6.3 nTPM)
- TMEM176A: (immune cell enhanced, 146.6 nTPM)
- MYO7B: (immune cell enhanced, 5.7 nTPM)
- CXCL10: (group enriched, 21.6 nTPM)
- GHRL: (group enriched, 11.1 nTPM)
- F5: (group enriched, 4.1 nTPM)
- MITF: (group enriched, 10.3 nTPM)
- MPEG1: (group enriched, 289.4 nTPM)
- CTNND1: (group enriched, 4.8 nTPM)
- ADGRD1: (group enriched, 2.0 nTPM)
- SLC31A1 (solute carrier family 31 member 1): (group enriched, 20.9 nTPM)
- GRN (granulin precursor): (group enriched, 2059.0 nTPM)
- PGD: (group enriched, 321.6 nTPM)
- AMY2B: (immune cell enhanced, 5.3 nTPM)
- OCRL (OCRL inositol polyphosphate-5-phosphatase): (group enriched, 1.0 nTPM)
- TNFSF10 (TNF superfamily member 10): (group enriched, 133.5 nTPM)
- PAK1: (group enriched, 182.4 nTPM)
- BPI: (group enriched, 14.5 nTPM)
- RTN1: (group enriched, 2.2 nTPM)
- SOCS6: (immune cell enhanced, 3.6 nTPM)
- OAF: (group enriched, 3.3 nTPM)
- ASGR1: (group enriched, 115.4 nTPM)
- HMOX1: (group enriched, 98.9 nTPM)
- MCOLN1: (group enriched, 45.3 nTPM)
- WDR49: (group enriched, 2.7 nTPM)
- DAPK1: (group enriched, 6.7 nTPM)
- MAP2K6: (group enriched, 22.0 nTPM)
- MARVELD1: (immune cell enhanced, 3.2 nTPM)
- SIRPA: (group enriched, 24.1 nTPM)
- CD163: (group enriched, 76.1 nTPM)
- ALDH2: (immune cell enhanced, 212.7 nTPM)
- CREG1: (group enriched, 128.5 nTPM)
- NOL3: (immune cell enhanced, 3.4 nTPM)
- RIN2: (immune cell enhanced, 1.6 nTPM)
- NCF1: (group enriched, 721.2 nTPM)
- CD36: (group enriched, 965.2 nTPM)
- CLEC6A: (group enriched, 5.4 nTPM)
- COTL1: (group enriched, 2442.3 nTPM)
- NLRC4: (group enriched, 49.6 nTPM)
- TBC1D2: (immune cell enhanced, 27.5 nTPM)
- S100A12: (group enriched, 1326.0 nTPM)
- ENG: (group enriched, 19.9 nTPM)
- OPRL1: (group enriched, 3.9 nTPM)
- CLEC5A: (immune cell enriched, 9.1 nTPM)
- GGTA1: (group enriched, 22.7 nTPM)
- APLP2: (immune cell enhanced, 249.2 nTPM)
- CD74: (group enriched, 11129.6 nTPM)
- ARRDC4: (group enriched, 2.5 nTPM)
- TDRD9: (immune cell enriched, 1.5 nTPM)
- OPLAH: (immune cell enhanced, 1.1 nTPM)
- HLA-DQB1: (group enriched, 149.8 nTPM)
- HHEX: (group enriched, 41.5 nTPM)
- SMARCD3: (immune cell enhanced, 5.5 nTPM)
- IL10: (immune cell enhanced, 1.6 nTPM)
- MTARC1: (group enriched, 36.5 nTPM)
- SCIMP: (group enriched, 110.6 nTPM)
- RNASE1: (immune cell enhanced, 9.7 nTPM)
- NAGA: (group enriched, 202.7 nTPM)
- GRK3: (group enriched, 2.3 nTPM)
- TGFBI: (group enriched, 252.5 nTPM)
- LDLRAD3: (immune cell enhanced, 4.8 nTPM)
- OSBPL5: (group enriched, 3.6 nTPM)
- CFP: (group enriched, 1169.0 nTPM)
- SLC31A2: (group enriched, 225.9 nTPM)
- FAM114A1: (group enriched, 3.2 nTPM)
- STARD8: (group enriched, 1.6 nTPM)
- CCL2: (group enriched, 7.6 nTPM)
- NOD2: (group enriched, 21.7 nTPM)
- LILRA5: (group enriched, 128.6 nTPM)
- PLXNB2: (group enriched, 11.1 nTPM)
- ELOVL3: (group enriched, 7.1 nTPM)
- FGD4: (group enriched, 3.5 nTPM)
- SLC37A2: (group enriched, 12.3 nTPM)
- JUP: (group enriched, 13.2 nTPM)
- ABCC6: (immune cell enriched, 3.9 nTPM)
- NUDT16 (nudix hydrolase 16): (group enriched, 41.7 nTPM)
- FCN2: (immune cell enhanced, 5.5 nTPM)
- SPOCK3: (immune cell enhanced, 1.2 nTPM)
- TFEB: (group enriched, 16.1 nTPM)
- GPBAR1 (G protein-coupled bile acid receptor 1): (group enriched, 288.5 nTPM)
- TNFSF13: (immune cell enhanced, 384.4 nTPM)
- P2RX7: (group enriched, 2.9 nTPM)
- PADI4: (group enriched, 71.3 nTPM)
- MGST1: (group enriched, 171.3 nTPM)
- CD4: (group enriched, 247.4 nTPM)
- ARHGAP22: (immune cell enhanced, 1.1 nTPM)
- NOTCH2NLA: (group enriched, 46.9 nTPM)
- CD33: (group enriched, 166.7 nTPM)
- CYP1B1: (immune cell enriched, 157.2 nTPM)
- FXYD6: (immune cell enriched, 37.7 nTPM)
- TRPS1: (immune cell enhanced, 4.5 nTPM)
- SULT1A3: (group enriched, 64.6 nTPM)
- OSCAR: (group enriched, 41.9 nTPM)
- PID1: (group enriched, 71.2 nTPM)
- F13A1: (immune cell enhanced, 141.3 nTPM)
- AOAH: (immune cell enhanced, 298.8 nTPM)
- PFKFB4: (group enriched, 12.6 nTPM)
- ENSG00000257767: (immune cell enhanced, 90.0 nTPM)
- SLC11A1 (solute carrier family 11 member 1): (group enriched, 6.1 nTPM)
- COXFA4L3: (immune cell enhanced, 1.3 nTPM)
- HOMER3: (immune cell enhanced, 15.1 nTPM)
- NLRP12: (group enriched, 18.2 nTPM)
- HLA-DMA: (group enriched, 3.8 nTPM)
- CDC42EP2: (group enriched, 50.8 nTPM)
- RBMS2: (immune cell enhanced, 4.7 nTPM)
- VPS37C: (group enriched, 1.4 nTPM)
- SIGLEC15: (group enriched, 3.0 nTPM)
- TFEC: (group enriched, 7.1 nTPM)
- GPD2: (group enriched, 3.3 nTPM)
- RIPOR1 (RHO family interacting cell polarization regulator 1): (group enriched, 11.2 nTPM)
- SERPINA1: (group enriched, 2484.3 nTPM)
- SULF2 (sulfatase 2): (group enriched, 17.3 nTPM)
- CLEC4A: (group enriched, 333.0 nTPM)
- THEMIS2: (group enriched, 403.9 nTPM)
- TNS1: (group enriched, 1.8 nTPM)
- NID1: (group enriched, 5.7 nTPM)
- CLTCL1: (group enriched, 2.1 nTPM)
- MYCL: (group enriched, 17.3 nTPM)
- RILP: (group enriched, 3.5 nTPM)
- TBXAS1: (group enriched, 291.1 nTPM)
- DPCD: (group enriched, 20.3 nTPM)
- ANKRD35: (immune cell enhanced, 2.1 nTPM)
- AIFM3: (group enriched, 1.1 nTPM)
- ACVRL1: (group enriched, 1.5 nTPM)
- UBXN11: (group enriched, 94.2 nTPM)
- WNT5B: (immune cell enhanced, 1.8 nTPM)
- C9orf153: (immune cell enhanced, 1.6 nTPM)
- FPR3: (group enriched, 2.3 nTPM)
- NRG1: (immune cell enriched, 53.9 nTPM)
- MAN2B1: (group enriched, 201.7 nTPM)
- ADISSP: (group enriched, 144.8 nTPM)
- EGFL7: (group enriched, 2.1 nTPM)
- CYFIP1: (group enriched, 23.5 nTPM)
- RAB13: (group enriched, 7.0 nTPM)
- LRMDA: (group enriched, 58.0 nTPM)
- SLC2A9: (immune cell enhanced, 36.9 nTPM)
- GPR35: (group enriched, 31.0 nTPM)
- MEF2C: (group enriched, 72.1 nTPM)
- FLVCR2: (group enriched, 14.1 nTPM)
- CAMKK2: (group enriched, 32.8 nTPM)
- C9orf72: (group enriched, 32.0 nTPM)
- PDK4: (group enriched, 32.5 nTPM)
- GPNMB: (group enriched, 2.1 nTPM)
- QPRT: (group enriched, 4.3 nTPM)
- CTSS: (immune cell enhanced, 2462.4 nTPM)
- STAB1: (group enriched, 9.5 nTPM)
- CD1A: (group enriched, 6.4 nTPM)
- LIPN: (group enriched, 2.9 nTPM)
- CAPG: (group enriched, 1141.1 nTPM)
- IRAK3: (group enriched, 23.5 nTPM)
- GPER1: (group enriched, 2.9 nTPM)
- ALDH1A1: (immune cell enriched, 87.5 nTPM)
- CIITA: (group enriched, 25.7 nTPM)
- ANXA2 (annexin A2): (group enriched, 2767.4 nTPM)
- LYZ: (group enriched, 25283.6 nTPM)
- CD209: (group enriched, 1.4 nTPM)
- RNASE4: (immune cell enhanced, 24.1 nTPM)
- KYNU: (group enriched, 109.6 nTPM)
- CPED1: (group enriched, 10.8 nTPM)
- CD93: (group enriched, 25.8 nTPM)
- CAVIN3: (group enriched, 16.2 nTPM)
- FGL2: (group enriched, 256.3 nTPM)
- LY86: (immune cell enhanced, 427.5 nTPM)
- NPC2: (group enriched, 1304.7 nTPM)
- TYMP: (group enriched, 137.0 nTPM)
- PPT1: (group enriched, 1254.9 nTPM)
- IQSEC2: (immune cell enhanced, 10.4 nTPM)
- PLXND1 (plexin D1): (immune cell enhanced, 10.8 nTPM)
- RBP7: (immune cell enhanced, 312.6 nTPM)
- KCNE3: (group enriched, 38.6 nTPM)
- CXCL16: (group enriched, 63.2 nTPM)
- PTAFR (platelet activating factor receptor): (group enriched, 256.9 nTPM)
- MPO (myeloperoxidase): (immune cell enhanced, 1.2 nTPM)
- LPAR1: (group enriched, 8.7 nTPM)
- HAVCR2: (group enriched, 57.2 nTPM)
- SIGLEC1: (immune cell enhanced, 1.5 nTPM)
- LILRB2: (group enriched, 61.3 nTPM)
- HLA-DRA: (group enriched, 209.9 nTPM)
- MT1F: (group enriched, 30.3 nTPM)
- TLR5: (group enriched, 30.8 nTPM)
- PVR: (group enriched, 4.4 nTPM)
- IL13RA1: (group enriched, 10.9 nTPM)
- CTSK (cathepsin K): (immune cell enhanced, 1.9 nTPM)
- CDK2AP1: (group enriched, 44.5 nTPM)
- EPHB4: (immune cell enhanced, 2.0 nTPM)
- CST3: (group enriched, 4979.2 nTPM)
- SPR: (group enriched, 8.3 nTPM)
- BCL2L2-PABPN1: (immune cell enhanced, 1.9 nTPM)
- SYK: (group enriched, 77.3 nTPM)
- PYCARD: (group enriched, 1101.6 nTPM)
- RASSF4: (group enriched, 85.0 nTPM)
- IFI30: (group enriched, 9529.3 nTPM)
- VDR: (group enriched, 3.5 nTPM)
- COLGALT1: (group enriched, 23.3 nTPM)
- TMEM121B: (immune cell enhanced, 1.1 nTPM)
- ARHGEF10L: (group enriched, 18.8 nTPM)
- ENSG00000259171: (group enriched, 9.9 nTPM)
- FOLR3: (group enriched, 325.3 nTPM)
- TMT1A: (group enriched, 34.9 nTPM)
- FOLR2: (immune cell enhanced, 64.4 nTPM)
- PLA2G7: (immune cell enhanced, 43.4 nTPM)
- CCL8: (immune cell enriched, 3.4 nTPM)
- MARCO: (group enriched, 33.8 nTPM)
- RASA4B: (group enriched, 2.2 nTPM)
- PRAM1: (group enriched, 95.5 nTPM)
- SLC36A1: (group enriched, 8.7 nTPM)
- SGMS2: (group enriched, 3.7 nTPM)
- CRTAP: (immune cell enhanced, 377.9 nTPM)
- CCDC88A: (group enriched, 7.1 nTPM)
- OLFM1: (immune cell enhanced, 1.8 nTPM)
- TLR2: (group enriched, 200.3 nTPM)
- RNF130: (group enriched, 513.7 nTPM)
- FZD2: (immune cell enhanced, 1.1 nTPM)
- SLC22A16: (immune cell enhanced, 7.0 nTPM)
- MS4A6A: (group enriched, 1399.3 nTPM)
- CD86 (CD86 molecule): (group enriched, 80.1 nTPM)
- VSIG4: (group enriched, 18.7 nTPM)
- PLA2G4A: (group enriched, 6.8 nTPM)
- HP: (group enriched, 49.5 nTPM)
- SGK1: (group enriched, 43.5 nTPM)
- UGGT2: (group enriched, 5.9 nTPM)
- TTYH2: (group enriched, 13.3 nTPM)
- CLEC4D: (group enriched, 57.4 nTPM)
- CD14: (immune cell enhanced, 3500.8 nTPM)
